ADAT1 K562
Homo sapiens, ENCODE eCLIP, as collected in the RBP Gene Set Collection v1.0

Content: genes whose RNA carries reproducible eCLIP peaks of the protein in the named cell line

Bound RNAs (440):
AAMDC, ABCA4, ABHD5, AFG1L, AGAP1, AGAP3, AGBL5, AGRN, AHDC1, AIG1, AIM2, AKAP11, AKT2, ALDH1A2, ANKRD12, APH1A, APLP2, ARAP1, ARHGEF18, ARID4B, ARL15, ARL6IP1, ARMH4, ATF2, ATF7IP2,
ATP5F1B, ATP5MG, ATP6V1A, ATP6V1C1, AXIN1, B3GALT1-AS1, B3GNT2, BANK1, BBC3, BCL6, BCOR, BHLHE40, BLOC1S5-TXNDC5, BRD9, C12orf57, C1GALT1, C1QTNF12, C4orf46, C5orf15, CACNA2D4, CAPN7, CCDC26, CCDC40, CCNG2, CCNT2,
CCT6A3P, CD46, CD55, CD69, CD81, CDC73, CDH1, CDYL, CEBPB, CENPC, CENPIP1, CENPM, CEP135, CHEK1, CHERP, CHLSN, CLASP1, CLOCK, CLTCL1, CMC1, CMC2, COG5, COL18A1, COQ8A, CPED1,
CPNE1, CREBBP, CSNK1D, CSNK1E, CTC1, CTSL, CTU2, CUL4A, CYBRD1, DCAF6, DCP1A, DCP2, DENND4A, DLGAP4-AS1, DLX1, DNAAF5, DNAJB4, DNAJB6, DOCK3, DPH7, DTX2P1, DTX2P1-UPK3BP1-PMS2P11, DUSP11, DYNLL2, EHMT1,
EIF3B, EIPR1, EPIC1, ERCC1, ERLEC1, ESM1, ETNK1, EXOC6, FAF1, FAM178B, FAM234B, FAM76B, FANCL, FBXO11, FBXO5, FBXW11, FDFT1, FEM1B, FGD5-AS1, FGFR3, FLVCR2, FMC1, FOXRED1, FUBP1, FYTTD1,
GABRG3, GAK, GALK2, GATA2, GATA2-AS1, GCNT1, GFPT1, GIPC2, GLMN, GLS, GPI, GSE1, GSEC, GTF2A1, H4C8, HELLS, HEMGN, HEPH, HERC2, HFM1, HIPK1, HIPK3, HMGCR, HMGXB4, HMMR,
HNRNPA0, HNRNPDL, HOXB7, HOXB9, HP1BP3, HSPA4, HTT, IER2, IER5, IGF2BP3, IKZF1, IP6K1, IRF2BP2, JARID2, KCTD2, KDM5B, KDM6A, KDM7A, KIAA1217, KIF21A, KLHL8, KMT2E, LBR, LEMD3, LIMD1-AS1,
LINC00470, LINC00534, LINC01278, LINC01399, LINC01623, LINC01766, LINC01962, LINC02506, LMBR1, LMTK2, LNPEP, LONP1, LRCH4, LRRC4B, LRRK1, LUC7L2, MAGEF1, MAN1B1, MAP2K4, MARCHF6, MATR3, MBNL1, METAP1, MFGE8, MGC4859,
MIDEAS, MIR100HG, MIR17HG, MIR20A, MIR3667HG, MIR451A, MIR497HG, MIR92A1, MLLT10, MLXIP, MMD, MMP25-AS1, MORC3, MORF4L1, MRPL19, MRPS5, MTG1, MTHFD2, MTPN, MTSS1, MUC16, MXD1, MYLIP, MYO9A, NAB1,
NAMPT, NCAPG2, NCKAP1, NDC1, NEDD4L, NELFA, NET1, NFATC3, NKX3-2, NME4, NOL4, NORAD, NOTCH1, NOXA1, NPTN, NSD2, NSRP1, NUDT3, NUP153, NUP93, NUTM2B-AS1, NYNRIN, OAZ1, OR1F1, ORC4,
OTUD3, P4HA1, PCGF3, PCM1, PCMTD2, PDCD10, PDCD6, PDCD6-AHRR, PDCD6P1, PDE3A, PDIA3, PDK1, PFDN2, PIAS4, PID1, PIGQ, PJA2, PKNOX1, PLEKHB2, PLXDC1, PNPLA8, PNRC1, POLD1, POLG-DT, POLR2B,
PPAT, PPFIA1, PPIG, PPIL4, PPM1B, PPP1R12A, PRR16, PTP4A3, PTTG1, PTTG1IP, PUM1, PUM2, QKI, RAB12, RAB14, RAB18, RAB1A, RAB1B, RAB28, RABGAP1L, RAD21, RAD51B, RANBP1, RBM12, RBM33,
RBX1, RCOR1, REV3L, RFK, RICTOR, RILPL1, RNA5SP141, RNA5SP150, RNA5SP216, RNA5SP267, RNA5SP387, RNA5SP48, RNF145, RNPS1, RNU11, RNU7-1, ROR2, RPIA, RPRD1B, RPS10-NUDT3, RPS6KC1, RREB1, RSF1, RTTN, RYBP,
RYR2, SACK1D, SCML2, SDE2, SDHAP3, SEL1L2, SENP7, SERP1, SFMBT1, SIN3B, SLC38A5, SLC4A2, SLC7A1, SLCO5A1, SLF1, SMAD4, SMARCAD1, SMG8, SMIM13, SMYD3, SNHG4, SNORA74A, SNORD3C, SNRNP27, SNRNP40,
SNX13, SNX29, SNX4, SPIN4, SPPL2B, SPRED2, SRP14-DT, SS18L1, SSBP2, STMN1, STXBP2, SUMO3, SUPT3H, SURF1, SYCP2L, SYNCRIP, SYPL1, TAB2, TAF1, TAF12-DT, TAF4, TBCD, TCF12, TCF25, TFAM,
TFG, THSD7A, TIMP4, TLCD4, TLCD4-RWDD3, TMEM132C, TMEM68, TMEM74B, TNKS, TNKS2, TOMM20, TOP3B, TPTEP1, TRAPPC9, TRIM24, TRIM33, TTC33, TTN, TUBA1C, TXNIP, TXNRD2, UBBP4, UBE2B, UBE2T, UCHL5,
UCP2, UGCG, ULK1, USP12, USP15, USP22, USP3, USP34, UVSSA, VPS37A, WDR18, WDR4, WDR82, WEE1, WNK1, WT1, XIAP, XKR3, XPR1, ZBTB34, ZCCHC3, ZFAND5, ZFHX3, ZFP91, ZFP91-CNTF,
ZFPM1, ZMYND8, ZNF107, ZNF12, ZNF148, ZNF217, ZNF236, ZNF280B, ZNF281, ZNF430, ZNF536, ZNF595, ZNF767P, ZNF782, ZNF850
